miR-1010-3p
Drosophila melanogaster, TargetScan Fly 7.2

Method: predicted from conserved seed matches in 3' UTRs; 8mer sites are usually the strongest, then 7mer-m8 and 7mer-A1

Predicted targets whose best site is 7mer-a1 (22):
- beat-IIa (beaten path IIa)
- bol (boule)
- CadN2 (Cadherin-N2)
- CG1317 (uncharacterized protein)
- CG30083 (uncharacterized protein)
- CG42663 (uncharacterized protein)
- CG43861 (uncharacterized protein)
- CG45049 (uncharacterized protein)
- CG5758 (uncharacterized protein)
- CG8915 (uncharacterized protein)
- dib (disembodied)
- dtn (detonator)
- Elk (Eag-like K[+] channel)
- Gr28b (Gustatory receptor 28b)
- loaf (lost and found)
- LSm-4 (Like Sm protein 4)
- Mef2 (Myocyte enhancer factor 2)
- PVRAP (PVR adaptor protein)
- Rab3 (Rab3)
- Rim2 (Replication in mitochondria 2)
- shakB (shaking B)
- Stt3B (Catalytic subunit 3B of the oligosaccharyltransferase complex)

Predicted targets whose best site is 7mer-m8 (28):
c(2)M, CG7382, CG46244, Cwc25, CG43732, CG46320, CG9674, scaf6, Vta1, CG45101, CG3198, pnr, ewg, CG45092, AMPdeam, bma, ATPsyndelta, CG6980, GluRIB, CG43403, rhea, CG42613, Obp83ef, csw, CG16779,
Sytbeta, Lamtor2, GABA-B-R1

Predicted targets whose best site is 8mer (36):
- CG3611 (uncharacterized protein)
- Hr38 (Hormone receptor-like in 38)
- beta4GalNAcTA (beta1,4-N-acetylgalactosaminyltransferase A)
- Ten-m (Tenascin major)
- CG3288 (uncharacterized protein)
- CycG (Cyclin G)
- CG5071 (uncharacterized protein)
- Ephrin (ephrin)
- bif (bifocal)
- CG32683 (uncharacterized protein)
- CG10479 (uncharacterized protein)
- Nckx30C (Nckx30C)
- MRP (Multidrug-Resistance like Protein 1)
- nAChRalpha5 (nicotinic Acetylcholine Receptor alpha5)
- spel1 (spellchecker1)
- pros (prospero)
- Drl-2 (Derailed 2)
- CG31524 (uncharacterized protein)
- ssx (sister-of-Sex-lethal)
- mthl14 (methuselah-like 14)
- CG3078 (uncharacterized protein)
- mub (mushroom-body expressed)
- CG34377 (uncharacterized protein)
- ths (thisbe)
- side-III (sidestep III)
- CG13197 (uncharacterized protein)
- Pdp1 (PAR-domain protein 1)
- puml (pummelig)
- SerRS-m (Seryl-tRNA synthetase, mitochondrial)
- Glut4EF (Glucose transporter 4 enhancer factor)
- B-H1 (BarH1)
- Cngl (Cyclic nucleotide-gated ion channel-like)
- CG17237 (uncharacterized protein)
- CG42540 (uncharacterized protein)
- Sesn (Sestrin)
- dpr8 (defective proboscis extension response 8)
